Organism: Saccharomyces cerevisiae S288C
Source: Saccharomyces Genome Database phenotype annotations

Genes whose perturbation gives this phenotype (151):
- ENV9: null, classical genetics, nonfermentable carbon source (YPEG) PMID:25546499
- XRN1: null, classical genetics, nonfermentable carbon source, decreased growth on glycerol, ethanol and lactate containing media PMID:22570495; null, classical genetics, YPG PMID:35173156; reduction of function, classical genetics, YPG PMID:35173156
- NDI1 (NADH-ubiquinone reductase (H(+)-translocating) NDI1): null, classical genetics, YPG PMID:29301906
- GEM1: null, classical genetics, nonfermentable carbon source (YPEG) PMID:25546499
- LSP1: reduction of function, systematic mutation set, glycerol PMID:34663920
- tL(UAA)Q: reduction of function, classical genetics, glycerol, decreased aminoacylation PMID:18065717
- EMA19: null, classical genetics, nonfermentable carbon source | elevated temperature (33°C) PMID:30213914
- BDF1: null, classical genetics, non-fermentable carbon source, very slow growth on media containing glycerol as carbon source PMID:7816623; reduction of function, classical genetics, respiratory defect further enhanced at elevated temperature PMID:28068333
- SIT4: null, classical genetics, SC-glycerol PMID:28988886
- CMC2: null, classical genetics, glycerol carbon source, severe growth defect PMID:19703468
- POR1: null, classical genetics, nonfermentable carbon source, growth defect on ethanol-, glycerol-containing media PMID:38290597; reduction of function, classical genetics PMID:40715117
- YPR099C: null, classical genetics, non-fermentable carbon source, partial defect on media containing ethanol, lactate or acetate as carbon source PMID:31374566
- CCR4: null, classical genetics, YPGlyLac PMID:34280615
- SUT532: null, classical genetics, YP + 5% EtOH PMID:33493158
- PYC1: null, classical genetics, synthetic glycerol PMID:31821485
- MDM38: null, classical genetics, SCG, Respiratory growth severely compromised PMID:32139798
- APS3: null, classical genetics, YPGE PMID:33662401
- GCN5: null, classical genetics, non-fermentable carbon source, very slow growth rate in glycerol-containing medium PMID:27741413; null, classical genetics, nonfermentable carbon source, decreased growth on glycerol (3%), a nonfermentable carbon source PMID:27741413; null, classical genetics, YP 3% glycerol | permissive temperature (28°C) PMID:30777878; 1 more
- PUP2: reduction of function, classical genetics, nonfermentable carbon source, reduced growth relative to wt cells in glycerol-containing media; partially suppressed upon overexpr PMID:40180294
- DJP1: null, classical genetics, nonfermentable carbon source | elevated temperature (33°C) PMID:30213914
- LSM4: reduction of function, classical genetics, nonfermentable carbon source, slow growth on glycerol-containing media PMID:37762007
- MDM10: null, classical genetics, nonfermentable carbon source (YPEG) PMID:25546499
- ABF2: null, classical genetics, nonfermentable carbon source, strong growth defect on glycerol-containing media after prior growth on fermentable glucose-containi PMID:37850632; reduction of function, classical genetics, nonfermentable carbon source, strong growth defect on glycerol-containing media after prior growth on fermentable glucose-containi PMID:37850632; reduction of function, classical genetics, elevated temperature (37°C), strong growth defect on glycerol-containing media at 37°C after prior growth on media containing eit PMID:37850632
- GRS1: reduction of function, classical genetics, YPG PMID:25168514
- SKY1: reduction of function, systematic mutation set, glycerol PMID:34663920
- MZM1: null, classical genetics, SC + 2% ethanol | permissive temperature (28°C) PMID:26912632
- ERG12: conditional, homozygous diploid, synthetic medium containing glycerol PMID:29374778
- COA3: null, classical genetics, nonfermentable carbon source (glycerol) PMID:20876281
- HSP31: null, classical genetics, SD Glycerol | elevated (37°C) PMID:32070881
- AIM24: null, classical genetics, glycerol (SG) PMID:24928273
- SWI3: reduction of function, systematic mutation set, glycerol PMID:34663920
- ATP20 (F1F0 ATP synthase subunit g): null, phenotype assays, glycerol, S288C or W303 strain background PMID:31964824
- QCR2: null, classical genetics, YPG PMID:29301906
- PSD1: null, classical genetics PMID:27226479
- CCC2: null, classical genetics, YPGE | elevated temperature (37°C) PMID:30038027
- GRX2: null, classical genetics, YPGal PMID:29790350
- SSC1: conditional, classical genetics, non-fermentable carbon source | elevated temperature (37°C), reduced growth at elevated temperature on lactose or glycerol-containing media PMID:35252210; reduction of function, classical genetics, non-fermentable carbon source, reduced growth at all temperatures testing (24, 30 and 37 deg C) on both lactose or glycerol-contain PMID:35252210
- GRX1: null, classical genetics, YPGal PMID:29790350
- MRPL3: reduction of function, classical genetics, YPG | elevated temperature (37°C), ts respiratory growth phenotype PMID:38950860
- MRX8 (translation initiation/elongation factor MRX8): reduction of function, classical genetics, glycerol PMID:34432493
- PEP4: null, classical genetics, nonfermentable carbon source, reduced growth of the null mutant on glycerol-containing media is partially suppressed in the presen PMID:38574907
- CAT5: null, classical genetics, acetate PMID:37392700; reduction of function, classical genetics, acetate PMID:37392700
- SUT035: null, classical genetics, YP + 2% glycerol PMID:33493158; null, classical genetics, YP + 5% EtOH PMID:33493158
- PUF3: reduction of function, classical genetics, non-fermentable carbon source PMID:32317286
- CHO1: reduction of function, systematic mutation set, glycerol PMID:34663920; null, classical genetics, nonfermentable carbon source, strong reduction in growth on ethanol-containing media, due to reduced phosphatidylserine biosynthes PMID:40802260
- ATP25: conditional, classical genetics, permissive temperature (30°C), defect is exacerbated at the elevated temperature of 37 deg C PMID:18216280
- GSH1: null, classical genetics, YPGE | elevated temperature (37°C) PMID:30038027
- SYM1 (ethanol metabolism protein): reduction of function, classical genetics, ethanol (2%) | elevated temperature (37°C) PMID:30273399
- MSC6: null, classical genetics, nonfermentable carbon source (YPEG) PMID:26780366
- MDH1: reduction of function, classical genetics, YPG | permissive temperature (28°C) PMID:27989324
- ATG32: null, classical genetics, YPGE PMID:34096604
- MRX3: null, classical genetics, nonfermentable carbon source (YPEG) PMID:25546499
- INO1: reduction of function, systematic mutation set, glycerol PMID:34663920
- TRZ1: reduction of function, classical genetics, 2% glycerol PMID:23849775
- SQS1: reduction of function, systematic mutation set, glycerol PMID:34663920
- MRPS12: reduction of function, classical genetics, lactose PMID:31721250
- DDL1: null, classical genetics, ethanol PMID:29804512; null, classical genetics, glycerol PMID:29804512; null, classical genetics, lactate PMID:29804512
- tR(ACG)Q2: reduction of function, classical genetics, 'glycerol growth' slow at both 28 and 37 °C PMID:15923375
- SCH9: reduction of function, systematic mutation set, glycerol PMID:34663920
- MGM1: reduction of function, classical genetics, non-fermentable carbon source, partial growth with ethanol and glycerol as carbon source PMID:32041880; reduction of function, classical genetics, non-fermentable carbon source | elevated temperature (37°C) PMID:33231680
- TIM22: reduction of function, classical genetics, lactate | permissive temperature (30°C) PMID:32591483
- ATG3 (Atg3p): null, classical genetics, YPGE PMID:34096604
- RPS14A: reduction of function, systematic mutation set, glycerol PMID:34663920
- BCS1: reduction of function, classical genetics, glycerol PMID:28888990; reduction of function, homozygous diploid, nonfermentable carbon source, reduced ability to grow on glycerol-containing media PMID:40332224
- ISU2: null, classical genetics, glycerol/ethanol PMID:10468587
- COX15: reduction of function, classical genetics, non-fermentable carbon source, reduced ability to grow on glycerol/lactate-containing media PMID:42001949
- SHE9: null, classical genetics, non-fermentable carbon source, decreased growth during the diauxic shift on glycerol-containing media at 30°C; further exacerbated  PMID:37577108
- ARC1: null, classical genetics, non-fermentable carbon source, reduced growth on glycerol-containing media PMID:33753324
- COX9: null, classical genetics, YPG PMID:29301906
- CIT2: null, classical genetics, nonfermentable carbon source (acetate, ethanol, or glycerol) PMID:22876324
- HSV2: null, classical genetics, non-fermentable carbon source, delayed growth on glycerol or ethanol-containing media, with the impairment being more pronounced at PMID:42589706
- APL5: null, classical genetics, YPGE PMID:33662401
- SGF73: null, classical genetics, nonfermentable carbon source, decreased growth on glycerol (3%), a nonfermentable carbon source PMID:27741413
- COQ10: overexpression, classical genetics PMID:20933507
- SMT1: overexpression, classical genetics, non-fermentable carbon source, slower growth relative to the control on ethanol-glycerol containing media after overnight growth on PMID:35779633
- RTC6: null, classical genetics, retains 8% of wild-type respiratory capacity PMID:38493895; reduction of function, classical genetics, retains 25% of wild-type respiratory capacity PMID:38493895; reduction of function, classical genetics, retains 70% of wild-type respiratory capacity PMID:38493895; 2 more
- MIC10: null, classical genetics, nonfermentable carbon source (YPEG) PMID:25546499
- MRX9: overexpression, classical genetics, non-fermentable carbon source, slower growth relative to the control on ethanol-glycerol containing media after overnight growth on PMID:35779633
- GEF1: null, classical genetics, YPGE | elevated temperature (37°C) PMID:30038027
- ISU1: null, classical genetics, glycerol/ethanol PMID:10468587
- MSD1: reduction of function, classical genetics, SC-Acetate PMID:35820270; reduction of function, classical genetics, SC-Glycerol PMID:35820270
- CIM1: overexpression, classical genetics, nonfermentable carbon source, drastic decrease in growth rate on glycerol-containing media at 30°C; further compromised at 37°C PMID:37850632
- SDH2: null, classical genetics, YPG PMID:29301906
- PCP1 (rhomboid protease PCP1): reduction of function, classical genetics, very slow growth on nonfermentable medium PMID:12901865; reduction of function, classical genetics, ethanol‐glycerol PMID:31441130
- NFU1: null, classical genetics, nonfermentable carbon source, severe reduction in growth on glycerol-containing media; reduction-of-function alleles modeled on pa PMID:40233434
- SOM1: null, classical genetics, glycerol carbon source, severe growth defect PMID:19703468
- MDL2: null, classical genetics, elevated temperature (37°C), fails to grow on nonfermentable carbon sources at elevated temperature PMID:11251115
- DEP1: null, classical genetics, non-fermentable carbon source, respiratory growth impairment in lactate-containing media; decreased cell density in stationary phas PMID:36283334
- APL6: null, classical genetics, YPGE PMID:33662401
- YCR087C-A: reduction of function, systematic mutation set, glycerol PMID:34663920
- SUT468: null, classical genetics, YP + 2% glycerol PMID:33493158
- LIP5: null, classical genetics, glycerol medium PMID:8349643
- EPL1: reduction of function, classical genetics, non-fermentable carbon source, decreased growth on glycerol-containing media PMID:36198799; reduction of function, classical genetics, non-fermentable carbon source, decreased growth on potassium acetate-containing media PMID:36198799
- ATP6: reduction of function, classical genetics, glycerol PMID:33600551; reduction of function, homozygous diploid, glycerol PMID:33600551
- SUT053: null, classical genetics, YP + 2% glycerol PMID:33493158
- RCF3 (Rcf3p): null, classical genetics, glycerol PMID:34450214; null, classical genetics, lactate PMID:34450214
- MIC26: null, classical genetics, non-fermentable carbon source, slight decrease in respiratory growth on lactate-containing media supplemented with 5% ethanol PMID:32439808
- MIC60 (Mic60p): null, classical genetics, nonfermentable carbon source (YPEG) PMID:25546499; null, classical genetics, nonfermentable carbon source, impaired growth compared to wt when grown on a non-fermentable carbon source PMID:40545685; null, classical genetics, nonfermentable carbon source, poor growth compared to wt when grown on a non-fermentable carbon source PMID:40545685
- CDC37: reduction of function, classical genetics, acetate PMID:40902971; reduction of function, classical genetics, ethanol PMID:40902971
- ATG18: null, classical genetics, non-fermentable carbon source, delayed growth on glycerol or ethanol-containing media, with the impairment being more pronounced at PMID:42589706; reduction of function, classical genetics, non-fermentable carbon source, marked growth defect on glycerol or ethanol-containing media PMID:42589706
- SRO9: null, classical genetics, YP + acetate (50mM) PMID:33797855; null, classical genetics, YP + acetic acid (20mM) PMID:33797855
- ATP2 (F1F0 ATP synthase subunit beta): null, classical genetics, YPG PMID:29301906
- ACB1: null, classical genetics, nonfermentable carbon source, decreased growth on glycerol-containing media PMID:38669296
- EMI1 (Emi1p): null, classical genetics, glycerol carbon source PMID:19703468
- TAM41: reduction of function, classical genetics, YPG PMID:35321494; reduction of function, classical genetics, YPGE PMID:35321494; reduction of function, classical genetics, YPG | permissive temperature (28°C), no growth at 36 °C PMID:35321494; 1 more
- PET191: null, classical genetics, glycerol carbon source, severe growth defect PMID:19703468
- SLA1: reduction of function, systematic mutation set, glycerol PMID:34663920
- ATX1: null, classical genetics, YPGE | elevated temperature (37°C) PMID:30038027
- PET112: reduction of function, classical genetics, ethanol (2%) PMID:30283131
- MDM35: null, classical genetics, glycerol carbon source PMID:19703468
- MFM1: null, classical genetics PMID:11254124
- CCS1: null, classical genetics, YPGE | elevated temperature (37°C) PMID:30038027
- ARP4: conditional, classical genetics, non-fermentable carbon source | permissive temperature (28°C, decreased growth rate on ethanol-containing media PMID:36983497
- BIM1: reduction of function, systematic mutation set, glycerol PMID:34663920
- SNO4: null, classical genetics, SD Glycerol | elevated (37°C) PMID:32070881
- HER2: reduction of function, classical genetics, ethanol (2%) PMID:30283131
- COQ8: reduction of function, classical genetics, Partially suppression of coq8-A197V mutant phenotype by second site mutation L237P in Coq8 PMID:32479562; reduction of function, classical genetics, Partially suppression of coq8-A197V mutant phenotype by second site mutation P220S in Coq8 PMID:32479562
- PET9: reduction of function, classical genetics, YPEG PMID:38839991
- MDM12: null, classical genetics, nonfermentable carbon source (YPEG) PMID:25546499
- SCO2: null, classical genetics, YPGE | elevated temperature (37°C) PMID:30038027
- SDH4: null, classical genetics, YPG PMID:29301906
- NFS1: reduction of function, classical genetics, ethanol PMID:28941588; reduction of function, classical genetics, glycerol PMID:28941588
- RCF2: null, classical genetics, nonfermentable carbon source (YPEG) PMID:25546499; null, classical genetics, lactate PMID:34450214
- TAZ1: null, classical genetics, ethanol | elevated temperature (36°C) PMID:28188263; null, classical genetics, SC ethanol PMID:29866881
- SOD2 (superoxide dismutase SOD2): null, classical genetics, nonfermentable carbon source, reduced growth of the null mutant on glycerol-containing media is partially suppressed in the presen PMID:38574907
- AZF1: null, classical genetics, non-fermentable carbon source | elevated temperature (37°C), pronounced growth defect in the null mutant at elevated temperature on a non-fermentable carbon sour PMID:16467472; null, classical genetics, non-fermentable carbon source, severe growth defect PMID:34019539; reduction of function, classical genetics, non-fermentable carbon source, moderate growth defect PMID:34019539
- ATG2 (Atg2p): null, classical genetics, ethanol PMID:33028817
- NSG2: reduction of function, systematic mutation set, glycerol PMID:34663920
- DNM1: repressible, classical genetics, nonfermentable carbon source | elevated temperature (37°C), decreased growth capacity in media containing glycerol as carbon source during heat-induced stress PMID:40595511
- CYC1: reduction of function, classical genetics, ethanol (2%) PMID:24326104; reduction of function, classical genetics, glycerol (2%) PMID:38815995
- RAD6: null, classical genetics, YPGal PMID:30249596
- MGR2 (Mgr2p): null, classical genetics, nonfermentable carbon sources PMID:22613836
- MRP10: null, classical genetics, glycerol carbon source, severe growth defect PMID:19703468
- ATP5 (F1F0 ATP synthase subunit 5): null, classical genetics, YPG PMID:29301906
- MAM33: null, classical genetics, nonfermentable carbon source | elevated temperature (37°C), growth defect on glycerol-containing media at elevated temperature PMID:41533588
- AEP3: reduction of function, classical genetics PMID:19843529
- ATG15: null, classical genetics, ethanol PMID:33028817
- CAB1: reduction of function, classical genetics, non-fermentable carbon source, mild growth defect on lactate-containing media; suppressed by addition of 31 μM nalidixic acid PMID:33396642; reduction of function, classical genetics, non-fermentable carbon source | permissive temperature (28°C, growth defect on lactate- and ethanol-containing media at both permissive and restrictive temperatur PMID:33396642; reduction of function, classical genetics, non-fermentable carbon source, severe growth defect on lactate-containing media; suppressed by addition of 31 μM nalidixic acid PMID:33396642; 2 more
- SUT125: null, classical genetics, YP + 2% glycerol PMID:33493158; null, classical genetics, YP + 5% EtOH PMID:33493158
- MRX6: null, classical genetics, nonfermentable carbon source | elevated temperature (37°C), growth defect on glycerol-containing media at elevated temperature PMID:41533588
- SDH1: null, classical genetics, YPG PMID:29301906
- ATG1: null, classical genetics, ethanol PMID:33028817
- HFD1: null, systematic mutation set PMID:27693056
- SNF1: reduction of function, systematic mutation set, glycerol PMID:34663920
- MIP1: reduction of function, classical genetics, YPG PMID:26077851
- EMA35: null, classical genetics, nonfermentable carbon source | elevated temperature (33°C) PMID:30213914
- tQ(UUG)Q: reduction of function, classical genetics, 'glycerol growth' slow at both 28 and 37 °C PMID:15923375; reduction of function, classical genetics, 'glycerol growth' slow at 28 °C, absent at 37 °C PMID:15923375
- COR1 (ubiquinol--cytochrome-c reductase subunit COR1): null, classical genetics, YPG PMID:29301906
- SUT126 (ncRNA): null, classical genetics, YP + 2% glycerol PMID:33493158; null, classical genetics, YP + 5% EtOH PMID:33493158
- COA4: null, classical genetics, glycerol carbon source PMID:19703468
- MLS1: null, classical genetics, nonfermentable carbon source, decreased growth on glycerol-containing media PMID:38669296

Further genes annotated to more specific terms (281):
SSN2, ATP14, CMC1, RPS9B, RTC1, RPA12, SRB5, RTN2, SLM3, ROX3, AFG1, GAL11, COI1, FMC1, PET127, HEH2, YML090W, YJL120W, GET2, IRC14, PHO2, NPL4, VPS54, MAL31, RPL43A,
LDB19, EAF7, MSS18, SIN3, VAM7, ELO2, BUR2, ELP3, RPL39, ARP1, MBA1, INO4, UBX2, ATG9, INA22, DIT1, AIM22, APQ12, LEA1, IMG1, FUN14, ACL1, RSM7, SEN1, RPB9,
ZUO1, RAD18, TPS2, PRS3, SSN8, PEP7, CYM1, MSK1, VPS35, HFI1, VMS1, MEF1, MRX14, NAT1, YCR087W, FET3, TIM11, DOA1, COX12, COG7, MRE11, RTT109, MSS2, RGI1, MIS1,
RPL14A, MDM32, LIP2, YDL114W, INA17, VAM3, PFK2, VMA4, BCY1, YOR200W, SSH1, PET117, PAT1, MTF2, MRPL36, RPL13B, MIC27, PRS1, MRPL1, CIT1, SPT8, FOL3, SPT21, RSC2, CTF4,
VPS30, MSW1, EDE1, YDR010C, YNL320W, YHI9, DMO1, VMA13, TSR2, YHL012W, SSQ1, RDR1, HTZ1, RPS11A, COA6, BUB3, OST4, RPE1, MYG1, MSS51, COQ3, GIT1, FTR1, NCS6, FMT1,
IES2, SKI8, RGI2, LPD1, SDH7, SHE4, ZNF1, GET3, MNE1, PXP1, LCB5, ERG24, DFG16, IRC25, RAM1, ATP18, TPS1, CYR1, LTE1, MIT1, YBR277C, MRS4, MRP17, VAM10, RIP1,
MTM1, FYV10, SWS2, APL4, SEM1, ARL3, RPM2, MIC12, SRB2, UTR4, MSB1, RIM8, VPS36, IRA2, MAK31, UBC8, RTF1, GEP5, YAF9, VCX1, MTG1, RXT2, MRPS16, YNK1, GET1,
TOM20, YPS7, MDM20, MTC3, MTQ2, MRPL8, UBA4, BST1, PMR1, YCL001W-A, GCR2, SPC110, APM1, RAS2, YFH1, RRD1, HEM25, MED2, TED1, VPS25, CCM1, KGD2, BRE2, NAT3, CHD1,
MRS3, YNL296W, YCR064C, ALG3, EAP1, EAF1, TRM9, PAF1, TOG1, RRT12, VID30, RIM13, KTI12, RPS7A, FMP32, YVH1, RCF1, MOD5, CYS4, ARD1, AKR1, NAM2, ERG29, IDH2, YML009W-B,
HTL1, BUD16, KGD1, PFK1, PCK1, RAI1, VMA2, SDH5, RSF1, SLT2, ATP19, GUT2, PXP2, HTD2, MON2, SDH6, RSC1, RAD52, RMD8, TBS1, RML2, FSH1, RPS27B, COQ2, MIM2,
YBL036C, DUF1, REI1, CRD1, DFG5, NCS2, MMS22, UGO1, YPR1, DID2, SRB8, TUF1, LDB16, PRO2, SLM5, DPB3, MSC7, CDC25, NUP84, ROX1, QCR9, YPT6, DHH1, MRPL32, AIM45,
PYP1, PEX3, VMA5, NFG1, MNN11, TIM17

Phenotype: respiratory growth: decreased
Growth while utilizing a nonfermentable carbon source.
Child terms with annotated genes: respiratory growth: decreased (glycerol) (136); respiratory growth: decreased (ethanol) (88); respiratory growth: decreased (oleate) (1); respiratory growth: decreased (copper(II) sulfate) (75); respiratory growth: decreased (ethanol | glycerol) (16); respiratory growth: decreased (glycerol | lactate) (11); respiratory growth: decreased (lactate) (7); respiratory growth: decreased (acetate) (5); respiratory growth: decreased (4,7-diphenyl-1,10-phenanthroline 4',4''-disulfonate) (1); respiratory growth: decreased ((R)-carnitine) (1); respiratory growth: decreased (acetic acid) (2); respiratory growth: decreased (oleic acid) (1); respiratory growth: decreased ((R)-lactate) (1); respiratory growth: decreased (calcium dichloride | ethanol) (2); respiratory growth: decreased (acetate | glycerol) (1); respiratory growth: decreased (glucose) (1)
